# recognition of apoptotic cell

Organism: Sus scrofa
Source: Gene Ontology annotations
Aspect: biological process
Evidence codes: IBA biological aspect of ancestor; IEA electronic annotation

The process in which a cell interprets signals (in the form of specific proteins and lipids) on the surface of a dying cell which it will engulf and remove by phagocytosis.

Genes annotated directly (2):
- FCN2 (ficolin 2): involved in, IEA
- SCARB1 (scavenger receptor class B member 1): involved in, IBA; IEA

Identifier: GO:0043654
Synonyms: detection of apoptotic cell; detection of apoptotic cell corpse; detection of cell corpse; recognition of apoptotic cell corpse; recognition of cell corpse
Parent terms: is a phagocytosis, recognition; part of apoptotic cell clearance
